Transcription factor: ZNF843 (zinc finger protein 843)
Species: Homo sapiens
Database: ChEA3 tissue library, upper GI
Content: genes co-expressed with the factor in samples of this tissue

Co-expressed genes (300):
GFI1B, CPT1C, ZC2HC1A, SLC7A14, MMS22L, ZKSCAN3, CA5A, MGAT4C, NOX4, MYCBPAP, BLMH, SGK3, TRIM73, TMEM145, GLIPR1L2, WDPCP, ZNF793, OPRL1, RHD, RP11-621K7.1, KCNV1, CLN3, HCAR1, RP11-286N22.8, RPL23AP55,
FAM221A, IGHVII-30-43, GNRHR2, TLL2, SPATA6L, C2CD3, ZNF471, ARHGAP15, SPIB, SLC2A11, AC073333.1, SKIDA1, ZNF774, CYP46A1, OPRD1, C5AR2, SLC1A6, MCF2L2, MTND4P30, C2orf81, KLRD1, GNB5, SCD5, YWHAQP5, CNTNAP2,
LYRM7, MTCO3P21, DRD2, ATP6V0A2, ZNF765, CTA-85E5.6, POLR2J3, ZNF432, LRRC74B, RPS25, FKBP9P1, TTC7B, FCAR, PDE4C, NFX1, PTGIR, CDKL5, DOC2A, ZNF735, ZC3H12D, TPH2, AC110926.4, BOLA3, ORAI2, INTU,
HLA-DQA1, CTD-2108O9.4, IDO2, SNRPCP10, LMNTD1, ZNF490, HERC2P8, TMEM212, KB-1907C4.2, SYT12, LUC7L3, TCTN1, SNRPCP11, ZCCHC7, ODF2L, CHST12, GTF2H2C_2, ZBTB8B, OPHN1, RPS12P24, ATP9B, DRP2, TUBB3P1, RPS27L, MINAR2,
CACNG8, DNAH2, AC009237.11, RPGRIP1L, RP1-140J1.4, FO538757.1, TBX19, FBXO15, CFAP69, ZNF766, RP11-749H20.3, MTND2P29, RASGEF1B, ZNF493, BCLAF1P2, THPO, H2AZP4, RILPL1, BHMT, FBXO48, IFI44L, RP11-153M7.3, CCDC169, CCDC122, XRCC2,
OR7D2, CTD-2521M24.4, HERC2P5, MORN3, MIA2, CATSPERG, PPIAP23, ANKS4B, CTCFL, ZNF350, RP1-308E4.1, TMPRSS7, GOLGA8IP, CFAP54, RP11-267J23.4, CPNE8, FLT3LG, KYNU, ADGRD2, ATP8B3, SEC61B, MRPS23, REL, NCMAP, USP32P1,
VENTXP4, A1BG, AF186192.5, SLC27A1, GRAMD4P3, MGAT4D, ARHGAP22, FGF13, COL26A1, SPTLC3, PHPT1, ULBP1, RP11-568K15.1, RDH13, ADAMTS4, LRRC69, NAV3, SLC4A8, SLC35E3, ZNF225, CTD-2248H3.1, ANKS1B, RPL5P26, RP11-580J4.1, GAGE12E,
RP11-651P23.2, POLN, SAG, ASB3, C2orf92, DRAXIN, NOPCHAP1, HAVCR2, RPL24, RPL23AP38, EFR3B, KCNE4, P2RX4, ZNF791, PGBD4, FN3K, RP11-111M22.2, CYB561A3, MEIOC, AC243756.1, ZBTB8A, HTN1, TMEM45A, KRT8P30, FGF5,
AL365202.1, DDHD1, MPV17L, RADX, CFAP221, RND2, RBM28, ZC3H11D, MYEF2, RP11-157K17.5, RAB21, KCNJ15, ZNF556, LRRC17, CELF4, MACROD2, BCO2, RGS13, FAM9B, PCDHA4, TOGARAM2, TNFRSF9, FAM228B, POU5F2, ADAMTSL3,
ZNF445, SLC25A45, ASTN2, SLC24A4, ANKRD20A8P, RPL23AP75, NANOG, NKAP, GALNTL5, SCLY, RP11-551L14.4, FCRL5, MYO15A, DMAC2L, RPL5P35, FSIP2, RPS16, FBXL18, RP11-363E6.1, RNFT2, CTD-2547L16.3, AL645728.1, HECW2, SRD5A1, ZNF688,
CTD-2179L22.1, CDKL1, RPL27, RP11-309L24.6, NSUN6, CFAP74, SRP14, STPG1, SLIRP-OT1, AC009060.1, HMGB3P22, PGBD2, HNRNPA1P54, UNC13C, TMSB10P1, PARP15, RPS11P6, CACNA1A, CTD-2021A8.3, MGAT4EP, PLD6, METTL21A, MMAB, PHB1P8, SLC16A4,
AC079922.2, CALM1P1, SHISA9, CLN5, RPS7P15, TRIM72, GTF2IP7, ZNF37BP, C12orf60, AP4S1, THUMPD1, CNTLN, MRPL53, COX7A2L, TRAPPC3L, SLIRP, KIR3DX1, RPS3AP44, RP11-33B1.1, NDUFB6, CYP27C1, ARHGAP28, NPM1P11, RP11-570J4.2, SNAPC1
